Organism: Schizosaccharomyces pombe
Source: PomBase single-locus phenotype annotations

Genes whose perturbation gives this phenotype (5):
- bgs1 (primary septum and spore wall linear 1,3-beta-glucan synthase catalytic subunit Bgs1): bgs1-191 (amino_acid_mutation, Not assayed or wild type, microscopy) PMID:10545452
- cdc12 (cytokinetic formin Cdc12): cdc12-112 (amino_acid_mutation, Not assayed or wild type, microscopy) PMID:6490749; cdc12-112 (amino_acid_mutation, Not assayed or wild type, microscopy) PMID:958201
- cdc3 (profilin): cdc3-124 (amino_acid_mutation, Not assayed or wild type, microscopy) PMID:958201
- cdc4 (myosin II light chain cdc4): cdc4-8 (amino_acid_mutation, Not assayed or wild type, microscopy) PMID:6490749; cdc4-8 (amino_acid_mutation, Not assayed or wild type, microscopy) PMID:958201; cdc4-31 (amino_acid_mutation, Not assayed or wild type, microscopy) PMID:958201
- cdc8 (tropomyosin): cdc8-382 (unknown, Not assayed or wild type, microscopy) PMID:8834798; cdc8-27 (amino_acid_mutation, Not assayed or wild type, microscopy) PMID:958201; cdc8-134 (unknown, Not assayed or wild type, microscopy) PMID:6490749; 2 more

Phenotype: inviable elongated multinucleate vegetative cell with central constriction
A cell phenotype observed in the vegetative growth phase of the life cycle in which a cell contains more than one nucleus, is elongated, is inviable, and has an abnormal shape featuring a constriction at the center of the cell, corresponding to the cell division site. In a cell with this phenotype, the diameter at the ends may be much greater than in wild-type cells. Septal material may accumulate in patches at the cell surface, but no septum forms.
Identifier: FYPO:0001006
Synonyms: inviable elongated multinucleate cell with central constriction during vegetative growth; inviable elongated multinucleate vegetative cell with constricted region at cell division site; lethal; elongated multinucleate vegetative cell with central constriction
Parent terms: is a inviable elongated multinucleate aseptate vegetative cell
